Organism: Homo sapiens
Source: Enrichr library GeDiPNet 2023
Set type: genes associated with a disease
Resource: http://gedipnet.bicnirrh.res.in/

Genes (40):
ADH1B, ADH7, APOBEC3B, AREG, BAP1, BCL2, BCL2L1, CDC73, CEBPA, CSF3, CYLD, DPYD, EGFR, ERBB2, ERBB3, FAT1, FGFR1, FGFR2, FOXE1, GPX1, GRP, HABP2, HELQ, MAL, MAPK1,
MAPK3, MINPP1, NAA25, PIK3CA, PIK3CB, PRAME, RAD51, RARB, STAT6, TGFA, TP53, TYMS, UROD, VEGFA, XRCC3

Set: Head And Neck Neoplasms
